Transcription factor: ZNF253 (zinc finger protein 253)
Species: Homo sapiens
Database: ChEA3 tissue library, heart
Content: genes co-expressed with the factor in samples of this tissue

Co-expressed genes (300):
MTBP FAM161A CAMK1G NEK2 SGO2 PRKD3 RP11-386I23.1 KCNAB3 MUC13 ZNF585A PCDHA9 INPP5F CNBD2 SLC27A5 SPATA31C1 DYNC2LI1 GALR1 RPS6KA5 AK7 ACBD7 CLCN2 LAX1 STAR ELAPOR1 UGT1A10
SPATA21 ZNF419 AP003068.18 ANKRD36BP2 CLLU1 ETF1P2 SULT1C4 TEX101 GALK2 CATSPERG RP3-499B10.3 ACER3 SDR42E1 B3GALT1 CFAP74 RIMKLBP2 NIBAN3 DCAF16 RP11-820K3.3 KLK10 TP53AIP1 TDRD12 ACTG1P9 CCL28 RP11-52B19.10
SCML4 KB-1980E6.2 CHIAP2 GSDMA DISP1 SLC9A4 TYW5 RP11-402K9.1 MZB1 MAP3K15 FUT3 FAM9B AC083899.1 RP11-270M14.1 AC008686.1 HSP90AA2P RPL21P135 KCNV2 IFT20 ADH4 SEC14L6 GNG3 KRT8P11 C4orf36 GCM1
RP11-334E6.2 RP11-1016B18.1 USP9YP3 TTPA CPB2 AGGF1P3 ARHGAP42P4 GFRAL RP13-130D24.1 OTOG RP11-331G2.6 PDILT RP11-526A4.1 SANBR SHC1P2 ARSK KRT18P59 RAET1K RPSAP69 GAPDHP20 CKAP2P1 SLC25A38P1 PPP1R26P2 PATE1 RP11-98P2.1
RP11-160H12.3 CACNA1B SLC6A11 ANKMY1 PKMP5 UPP2 DDX6P2 RP11-294C11.8 RP11-28O3.1 RP11-15H7.2 AC009518.2 POLN SIGLEC21P OR7D1P RP11-72M10.8 OR11H6 OR14C36 KRTAP5-5 RPSAP5 HMGB1P8 AC007551.2 ZNF33CP OPN1MW KRT76 PNPLA1
MROH8 DUX4L19 TNRC18P3 CD70 C12orf76 RGS8 ARHGAP8 UBASH3A TGFA FRMPD2B ABCC2 RAET1E CIROZ CFAP46 RPS11P6 EVPL PLEKHD1 TSSK1A ZCWPW2 PSG6 SWSAP1 NTRK3 SLC26A8 MPZL3 CCDC125
KLF2P4 TSPAN19 FAM90A24 CASP8 SPC25 AP1G1 LRTOMT OTOA EEF1A1P4 RNASE10 DEF6 TULP2 GCNT3 FCGR3B ZFR2 AP1S3 SLC38A11 MS4A4E MUC20P1 IKBKE ZNF677 P2RX3 ST7L SLC51A RNF212
IL1R2 INIP TRIQK MDS2 PRDM7 SMCR8 SGK3 KCNC2 ZNF765 ZNF724 TENM1 CXCL16 AMDHD1 FBXO24 ZNF114 NEIL3 TRPV4 SLC7A14 ATP10B DCDC1 CEP41 NFKBIB GSG1 PSTPIP1 TREM1
VRK2 RP11-212P7.1 CD101 KCNJ10 MMP8 CEP76 GPN2 CTD-3105H18.18 MAGIX ZNF556 MPPED1 TAOK2 SLC35E3 TNFRSF9 NOS2P3 ABC7-42404400C24.1 DDX25 ANKRD36B TMEM191C MAP1LC3C TAF8 SLIRP BMP8B APOBEC3G COQ7
CACNA1A MFSD2B RP11-484L7.2 EMC4 MRI1 STAP2 RP11-345J4.3 THADA MANSC1 ADARB1 RP11-586D19.1 C16orf95 ARHGEF39 HERPUD2 SLC16A2 BRPF1 SLC36A4 CDH15 NAV3 TWIST1 KRT15 SDCCAG8 CTRL KIF18B RAP1GAP
FRMPD1 PRELID3A IL7R PPP6C HDDC3 ZNF566 ZNF439 USP54 HLA-DQB1 EYS RP11-451G4.2 CINP ZNF440 MGMT ZNF486 TSSC2 RP11-80H18.3 C16orf89 CNTN1 DUSP19 CC2D1A C21orf58 PLD6 DAB1 ZNF100
USP33 PROSER3 TMEM68 LY75-CD302 GPR183 REXO1L1P GIMAP2 SIPA1L3 ZNF83 PSMD12 MKRN1 DLGAP1 FHDC1 SIGLEC14 PTGES3L HK3 TSPEAR C1orf216 ZNF544 PSD4 TRPV1 ZNF687 SCUBE1 GMIP SMOX
